# Lennox-Gastaut syndrome

Organism: Rattus norvegicus
Source: Alliance of Genome Resources disease annotations
Evidence codes: IEA electronic annotation

A childhood electroclinical syndrome that is characterized by frequent seizures and intellectual disability that present in early childhood.

Associated genes (2):
- Dgkd (diacylglycerol kinase, delta): implicated via orthology, IEA based on Dgkd (Mmu)
- Gabrb3 (gamma-aminobutyric acid type A receptor subunit beta 3): implicated via orthology, IEA based on Gabrb3 (Mmu)

Identifier: DOID:0050561
Synonyms: childhood epileptic encephalopathy with diffuse slow spikes and waves; epileptic encephalopathy, Lennox-Gastaut type; Lennox-Gastaut syndromes; Lennox syndrome; macrocephaly and epileptic encephalopathy
Parent terms: is a childhood electroclinical syndrome
